fip3
Homo sapiens, Harmonizome dataset GeneRIF Biological Term Annotations

Set type: biological term
Association: gene-biological term associations from literature-supported statements describing functions of genes
Measurement: association by literature curation

Genes (12):
DYNC1LI2, RAB11FIP3, RAB11A, TSG101, ARF6, RAB11FIP4, DYNC1LI1, IKBKG, RACGAP1, ECT2, VAMP8, ASAP1
